protein de-2-hydroxyisobutyrylase activity
Sus scrofa, Gene Ontology annotations

Catalysis of the reaction: H2O + N6-(2-hydroxyisobutanoyl)-L-lysyl-[protein] = 2-hydroxy-2-methylpropanoate + L-lysyl-[protein].

Identifier: GO:0160010
Parent terms: is a hydrolase activity, acting on carbon-nitrogen (but not peptide) bonds, in linear amides
Aspect: molecular function
Evidence codes: IEA electronic annotation

Genes annotated directly (2):
- HDAC2 (histone deacetylase 2): enables, IEA
- HDAC3 (histone deacetylase 3): enables, IEA
